Organism: Bos taurus
Source: Gene Ontology annotations
Aspect: cellular component
Evidence codes: IBA biological aspect of ancestor

Genes annotated directly (1):
- ARHGEF25 (Rho guanine nucleotide exchange factor 25): is active in, IBA

Further genes annotated to more specific terms (93):
- A0A3Q1N9C3
- APC (APC regulator of WNT signaling pathway)
- APC2 (APC regulator of WNT signaling pathway 2)
- ATG14 (autophagy related 14)
- BECN1 (beclin 1)
- BECN2 (beclin 2)
- C1QB (complement C1q B chain)
- CDH1 (cadherin 1)
- CDH10 (cadherin 10)
- CDH12 (cadherin 12)
- CDH13 (cadherin 13)
- CDH15 (cadherin 15)
- CDH18 (cadherin 18)
- CDH2 (cadherin 2)
- CDH20 (cadherin 20)
- CDH24 (cadherin 24)
- CDH3 (cadherin 3)
- CDH4 (cadherin 4)
- CDH5 (cadherin 5)
- CDH6 (cadherin 6)
- CDH7 (cadherin 7)
- CDHR1 (cadherin related family member 1)
- COQ2 (coenzyme Q2, polyprenyltransferase)
- COQ3 (coenzyme Q3, methyltransferase)
- COQ4 (coenzyme Q4)
- COQ5 (coenzyme Q5, methyltransferase)
- COQ6 (coenzyme Q6, monooxygenase)
- COQ7 (coenzyme Q7, hydroxylase)
- COQ8A (coenzyme Q8A)
- CRKL (CRK like proto-oncogene, adaptor protein)
- CTNNA1 (catenin alpha 1)
- CTNNB1 (catenin beta 1)
- DCHS1 (dachsous cadherin-related 1)
- DSC1 (desmocollin 1)
- EMC2 (ER membrane protein complex subunit 2)
- FGF22 (fibroblast growth factor 22)
- GAPDH (glyceraldehyde-3-phosphate dehydrogenase)
- GNA11 (G protein subunit alpha 11)
- GNA12 (G protein subunit alpha 12)
- GNA13 (G protein subunit alpha 13)
- GNA14 (G protein subunit alpha 14)
- GNA15 (G protein subunit alpha 15)
- GNAI1 (G protein subunit alpha i1)
- GNAI2 (G protein subunit alpha i2)
- GNAL (G protein subunit alpha L)
- GNAO1 (G protein subunit alpha o1)
- GNAQ (G protein subunit alpha q)
- GNAS (GNAS complex locus)
- GNAT1 (G protein subunit alpha transducin 1)
- GNAT2 (G protein subunit alpha transducin 2)
- GNAT3 (G protein subunit alpha transducin 3)
- GNB1 (G protein subunit beta 1)
- GNB2 (G protein subunit beta 2)
- GNB3 (G protein subunit beta 3)
- GNB4 (G protein subunit beta 4)
- GNG10 (G protein subunit gamma 10)
- GNG11 (G protein subunit gamma 11)
- GNG12 (G protein subunit gamma 12)
- GNG13 (G protein subunit gamma 13)
- GNG14 (G protein subunit gamma 14)
- GNG2 (G protein subunit gamma 2)
- GNG3 (G protein subunit gamma 3)
- GNG4 (G protein subunit gamma 4)
- GNG5 (G protein subunit gamma 5)
- GNG7 (G protein subunit gamma 7)
- GNG8 (G protein subunit gamma 8)
- GNGT1 (G protein subunit gamma transducin 1)
- GNGT2 (G protein subunit gamma transducin 2)
- GPR88 (G protein-coupled receptor 88)
- JAK2 (Janus kinase 2)
- JAK3 (Janus kinase 3)
- JUP (junction plakoglobin)
- LOC104968964 (guanine nucleotide-binding protein G(I)/G(S)/G(O) subunit gamma-5)
- NOD2 (nucleotide binding oligomerization domain containing 2)
- NRBF2 (nuclear receptor binding factor 2)
- PIK3C3 (phosphatidylinositol 3-kinase catalytic subunit type 3)
- PIK3CA (phosphatidylinositol-4,5-bisphosphate 3-kinase catalytic subunit alpha)
- PIK3CB (phosphatidylinositol-4,5-bisphosphate 3-kinase catalytic subunit beta)
- PIK3CD (phosphatidylinositol-4,5-bisphosphate 3-kinase catalytic subunit delta)
- PIK3R1 (phosphoinositide-3-kinase regulatory subunit 1)
- PIK3R2 (phosphoinositide-3-kinase regulatory subunit 2)
- PIK3R3 (phosphoinositide-3-kinase regulatory subunit 3)
- PIK3R5 (phosphoinositide-3-kinase regulatory subunit 5)
- PIK3R6 (phosphoinositide-3-kinase regulatory subunit 6)
- PLEKHA4 (pleckstrin homology domain containing A4)
- RB1CC1 (RB1 inducible coiled-coil 1)
- RPH3A (rabphilin 3A)
- SNX10 (sorting nexin 10)
- TGM3 (transglutaminase 3)
- TIRAP (TIR domain containing adaptor protein)
- ULK1 (unc-51 like autophagy activating kinase 1)
- UVRAG (UV radiation resistance associated)
- VWC2 (von Willebrand factor C domain containing 2)

GO term: extrinsic component of membrane
The component of a membrane consisting of gene products and protein complexes that are loosely bound to one of its surfaces, but not integrated into the hydrophobic region.
Identifier: GO:0019898
Synonyms: extrinsic to membrane; peripheral membrane protein
Parent terms: is a cellular anatomical structure; part of membrane
Child terms with annotated genes: phosphatidylinositol 3-kinase complex (16); extrinsic component of plasma membrane (66); extrinsic component of organelle membrane (12)
